Structure: endocrine system
Species: Xenopus laevis
Database: Alliance of Genome Resources curated wild-type expression
Description: Anatomical system that consists of the glands and parts of glands that produce endocrine secretions and help to integrate and control bodily metabolic activity.
Identifier: XAO:0000158
Parent terms: is a anatomical system

Genes expressed here (22):
- chga.S (chromogranin A S homeolog): (NF stage 44, RNA in situ) PMID:20633547
- ebf3.L (EBF transcription factor 3 L homeolog): (NF stage 33 and 34, RNA in situ) PMID:19736324
- foxe1.L (forkhead box E1 L homeolog): (NF stage 37 and 38, RNA in situ) PMID:29217200; (NF stage 37 and 38, RNA in situ) PMID:16172985
- foxe3.L (forkhead box E3 L homeolog): (NF stage 35 and 36, RNA in situ) PMID:23874955; (NF stage 37 and 38, RNA in situ) PMID:16172985; 1 more
- foxn1.S (forkhead box N1 S homeolog): (NF stage 47, RNA in situ) PMID:23172757; (NF stage 57, RNA in situ) PMID:23172757; 1 more
- foxo1.L (forkhead box O1 L homeolog): (NF stage 35 and 36, RNA in situ) PMID:15567714; (NF stage 2 (2-cell) to 35/36, RNA in situ) PMID:15567714
- fzd7.L (frizzled class receptor 7 L homeolog): (NF stage 29 and 30, RNA in situ) PMID:18094028
- gdf10.L (growth differentiation factor 10 L homeolog): (NF stage 41, RNA in situ) PMID:12885561
- hhex.L (hematopoietically expressed homeobox L homeolog): (NF stage 32, RNA in situ) PMID:10704867; (NF stage 33 and 34, RNA in situ) PMID:18425117; 4 more
- ins.S (insulin S homeolog): (NF stage 62 to 66, RNA in situ) PMID:19389350
- insm1.L (insulinoma associated 1 L homeolog): (NF stage 27 to 32, RNA in situ) PMID:18627098; (NF stage 32, RNA in situ) PMID:22121111; 1 more
- nkx2-1.L (NK2 homeobox 1 L homeolog): (NF stage 33 and 34 to 40, RNA in situ) PMID:22185339; (NF stage 33 and 34, RNA in situ) PMID:25156440; 21 more
- pax2.L (paired box 2 L homeolog): (NF stage 32, RNA in situ) PMID:22185339; (NF stage 37 and 38, RNA in situ) PMID:22185339; 2 more
- pdx1.S (pancreatic and duodenal homeobox 1 S homeolog): (climax stage, RNA in situ) PMID:18574144; (tadpole stage to adult, RNA in situ) PMID:18574144
- prdx5.L (peroxiredoxin 5 L homeolog): (NF stage 40 to 41, RNA in situ) PMID:21920462; (NF stage 35 and 36 to 40, RNA in situ) PMID:21920462
- prlr.L (prolactin receptor L homeolog): (NF stage 66, RNA in situ) PMID:10830440
- rfx6.L (regulatory factor X6 L homeolog): (NF stage 32, RNA in situ) PMID:22121111
- ruvbl2.L (RuvB like AAA ATPase 2 L homeolog): (NF stage 26, RNA in situ) PMID:10842076
- serpine2.L (serpin peptidase inhibitor, clade E (nexin, plasminogen activator inhibitor type 1), member 2 L homeolog): (NF stage 29 and 30 to 35/36, RNA in situ) PMID:16797167
- slc5a5.L (solute carrier family 5 member 5 L homeolog): (NF stage 66, RNA in situ) PMID:25448256
- tlx1.L (T cell leukemia homeobox 1 L homeolog): (NF stage 32, RNA in situ) PMID:9915574
- zbtb26.L (zinc finger and BTB domain containing 26 L homeolog): (NF stage 42, RNA in situ) PMID:34946811; (NF stage 45, RNA in situ) PMID:34946811; 2 more
